LINC01600
Homo sapiens, Enrichr library lncHUB lncRNA Co-Expression

Set type: genes whose expression correlates most with the named gene across public RNA-seq samples
Resource: https://amp.pharm.mssm.edu/lnchub/

Genes (100):
CLEC18A, PTH2R, OSBPL1A, RCBTB2, ZNF521, ENPEP, PRKAA2, SLC16A12, CUBN, RNF5, GAL3ST1, SLC6A3, POFUT4, ASPA, WDR35, UNC119B, SH3BP2, BNIP3L, BIVM, HOXA4, ZSCAN26, SLC3A1, SPART, TLR3, KRABD3,
ZBED8, ZKSCAN8, ANKRD6, PFKP, ZKSCAN7, DARS1, PPFIA4, TTC28, ZNF395, WWTR1, ADSS1, ZNF248, VCAM1, CC2D2A, RGL1, BLOC1S5, ESM1, MEF2A, KSR1, APLN, TM4SF18, NRIP2, POU3F3, MYO9A, FIGN,
CDKL3, C1GALT1C1L, DAB2, ARL10, COL23A1, B3GALNT1, FBXO17, SPAAR, ANKRD33B, MAML2, PABPC4L, ACAD11, SLC28A1, ZFP82, FLT1, ANGPT2, MXI1, GALNT14, STK32B, AGBL3, ZNF512, CLIC4, CDK18, CCDC89, PREPL,
ENPP3, SEC14L6, ZNF382, KANSL1L, ALPK2, CLEC18C, FOXC1, SLC6A13, KBTBD11, GRB10, NLGN1, CFAP96, ARHGEF17, NPR3, SEMA5B, FBXO16, ENPP2, FOXJ3, TAL2, DZIP1, ARB2A, EGLN3, NPHP3-ACAD11, NRP1, CLEC18B
